# amino acid:sodium symporter activity

Organism: Mus musculus
Source: miEAA, miRPathDB GO Molecular function mature

microRNAs (13):
mmu-miR-3470b, mmu-miR-302b-3p, mmu-miR-3097-5p, mmu-miR-1b-3p, mmu-miR-294-3p, mmu-miR-291a-3p, mmu-miR-302a-3p, mmu-miR-105, mmu-miR-412-3p, mmu-miR-1983, mmu-miR-302d-3p, mmu-miR-295-3p, mmu-miR-471-3p
